GO term: synaptic vesicle membrane organization
Species: Danio rerio
Database: Gene Ontology annotations
Description: A process that is carried out at the cellular level which results in the assembly, arrangement of constituent parts, or disassembly of the membrane surrounding a synaptic vesicle.
Identifier: GO:0048499
Synonyms: synaptic vesicle membrane organisation
Parent terms: is a membrane organization; part of endomembrane system organization
Child terms with annotated genes: synaptic vesicle fusion to presynaptic active zone membrane (6)
Aspect: biological process
Evidence codes: IBA biological aspect of ancestor

Genes annotated directly (2):
- syngr1b (synaptogyrin 1b): involved in, IBA
- syngr2b (synaptogyrin 2b): involved in, IBA

Further genes annotated to more specific terms (6):
snap47, snap25b, snap23.2, snap23.1, snap25a, snap29
